# tangential migration from the subventricular zone to the olfactory bulb

Organism: Bos taurus
Source: Gene Ontology annotations
Aspect: biological process
Evidence codes: IEA electronic annotation

The migration of cells in the telencephalon from the subventricular zone to the olfactory bulb in which cells move orthogonally to the direction of radial migration and do not use radial glial cell processes as substrates for migration.

Genes annotated directly (1):
- LRRK2 (leucine rich repeat kinase 2): involved in, IEA

Identifier: GO:0022028
Synonyms: rostral migratory stream migration
Parent terms: is a telencephalon cell migration; part of olfactory bulb development
